Organism: Homo sapiens
Source: miEAA, GO Annotations indirect mature

microRNAs (133):
hsa-miR-106a-5p hsa-miR-106b-5p hsa-miR-122-5p hsa-miR-1224-5p hsa-miR-124-5p hsa-miR-1250-3p hsa-miR-1253 hsa-miR-1260a hsa-miR-1260b hsa-miR-128-3p hsa-miR-1304-5p hsa-miR-130b-5p hsa-miR-136-5p hsa-miR-139-3p hsa-miR-141-5p hsa-miR-142-5p hsa-miR-146a-3p hsa-miR-148a-5p hsa-miR-153-5p hsa-miR-155-5p hsa-miR-16-2-3p hsa-miR-17-5p hsa-miR-186-5p hsa-miR-188-3p hsa-miR-1914-3p
hsa-miR-195-3p hsa-miR-204-5p hsa-miR-20a-5p hsa-miR-20b-5p hsa-miR-211-5p hsa-miR-2113 hsa-miR-216a-3p hsa-miR-22-5p hsa-miR-26b-5p hsa-miR-27a-3p hsa-miR-27b-3p hsa-miR-301a-5p hsa-miR-301b-5p hsa-miR-3133 hsa-miR-3148 hsa-miR-3156-3p hsa-miR-3184-5p hsa-miR-3191-5p hsa-miR-335-3p hsa-miR-335-5p hsa-miR-340-5p hsa-miR-3609 hsa-miR-3681-3p hsa-miR-369-5p hsa-miR-379-3p
hsa-miR-380-3p hsa-miR-383-3p hsa-miR-3915 hsa-miR-3921 hsa-miR-3928-3p hsa-miR-3973 hsa-miR-3978 hsa-miR-411-3p hsa-miR-423-5p hsa-miR-4251 hsa-miR-4263 hsa-miR-4301 hsa-miR-4329 hsa-miR-4434 hsa-miR-4495 hsa-miR-4496 hsa-miR-4511 hsa-miR-4516 hsa-miR-4524a-3p hsa-miR-4531 hsa-miR-4645-5p hsa-miR-4653-5p hsa-miR-4670-3p hsa-miR-4673 hsa-miR-4689
hsa-miR-4755-5p hsa-miR-4768-5p hsa-miR-4796-3p hsa-miR-4802-3p hsa-miR-4804-3p hsa-miR-491-3p hsa-miR-497-3p hsa-miR-5006-3p hsa-miR-501-3p hsa-miR-5010-3p hsa-miR-502-3p hsa-miR-502-5p hsa-miR-513b-3p hsa-miR-5194 hsa-miR-519d-3p hsa-miR-520g-3p hsa-miR-520h hsa-miR-526b-3p hsa-miR-526b-5p hsa-miR-548ah-5p hsa-miR-548c-3p hsa-miR-5584-3p hsa-miR-5590-3p hsa-miR-568 hsa-miR-5692a
hsa-miR-5694 hsa-miR-5696 hsa-miR-5703 hsa-miR-576-5p hsa-miR-579-3p hsa-miR-589-5p hsa-miR-595 hsa-miR-6079 hsa-miR-6124 hsa-miR-616-3p hsa-miR-623 hsa-miR-627-3p hsa-miR-664b-3p hsa-miR-6732-5p hsa-miR-6734-5p hsa-miR-6738-5p hsa-miR-6761-5p hsa-miR-6770-5p hsa-miR-6792-5p hsa-miR-6798-3p hsa-miR-6809-3p hsa-miR-6832-3p hsa-miR-6833-3p hsa-miR-6846-3p hsa-miR-6858-5p
hsa-miR-6859-3p hsa-miR-6875-3p hsa-miR-7160-5p hsa-miR-7704 hsa-miR-7844-5p hsa-miR-888-5p hsa-miR-93-5p hsa-miR-96-3p

microRNA set: immunoglobulin production involved in immunoglobulin-mediated immune response (GO:0002381)
